Term: primary pulmonary hypertension
Species: Homo sapiens
Database: DISEASES (Jensen lab), knowledge channel; confidence from 1 to 5
Description: A chronic pulmonary heart disease characterized by an increase of blood pressure in the pulmonary artery, pulmonary vein, or pulmonary capillaries, among others, has symptoms shortness of breath, dizziness, fainting, leg swelling.
Identifier: DOID:14557
Synonyms: familial primary pulmonary hypertension; heritable pulmonary arterial hypertension; idiopathic and/or familial pulmonary arterial hypertension; idiopathic pulmonary arterial hypertension; idiopathic pulmonary hypertension; idiopathic pulmonary hypertensions
Parent terms: is a digenic disease; is a chronic pulmonary heart disease; is a pulmonary hypertension

Genes annotated directly: confidence 5, MedlinePlus (10):
- ACVRL1 (activin A receptor like type 1)
- BMPR1B (bone morphogenetic protein receptor type 1B)
- BMPR2 (bone morphogenetic protein receptor type 2)
- CAV1 (caveolin 1)
- CBLN2 (cerebellin 2 precursor)
- EIF2AK4 (eukaryotic translation initiation factor 2 alpha kinase 4)
- ENG (endoglin)
- KCNA5 (potassium voltage-gated channel subfamily A member 5)
- KCNK3 (potassium two pore domain channel subfamily K member 3)
- SMAD9 (SMAD family member 9)
